TG(20:3(5Z,8Z,11Z)/20:1(11Z)/18:3(9Z,12Z,15Z))
Homo sapiens, Harmonizome dataset HMDB Metabolites of Enzymes

Link: http://www.hmdb.ca/metabolites/HMDB51078
Set type: metabolite
Association: protein-metabolite associations by manual literature curation
Measurement: association by literature curation

Genes (34):
- APOA1 (apolipoprotein A1)
- APOA4 (apolipoprotein A4)
- APOA5 (apolipoprotein A5)
- APOB (apolipoprotein B)
- APOC3 (apolipoprotein C3)
- APOE (apolipoprotein E)
- CD36 (CD36 molecule (CD36 blood group))
- CEL (carboxyl ester lipase)
- CES1 (carboxylesterase 1)
- CETP (cholesteryl ester transfer protein)
- CPT1A (carnitine palmitoyltransferase 1A)
- CPT1B (carnitine palmitoyltransferase 1B)
- CPT2 (carnitine palmitoyltransferase 2)
- DGAT1 (diacylglycerol O-acyltransferase 1)
- DGAT2 (diacylglycerol O-acyltransferase 2)
- LIPA (lipase A, lysosomal acid type)
- LIPC (lipase C, hepatic type)
- LIPE (lipase E, hormone sensitive type)
- LIPF (lipase F, gastric type)
- LIPG (lipase G, endothelial type)
- LPL (lipoprotein lipase)
- MGLL (monoglyceride lipase)
- MOGAT1 (monoacylglycerol O-acyltransferase 1)
- MOGAT2 (monoacylglycerol O-acyltransferase 2)
- MOGAT3 (monoacylglycerol O-acyltransferase 3)
- MTTP (microsomal triglyceride transfer protein)
- P4HB (prolyl 4-hydroxylase subunit beta)
- PLB1 (phospholipase B1)
- PNLIP (pancreatic lipase)
- PNLIPRP1 (pancreatic lipase related protein 1)
- PNLIPRP2 (pancreatic lipase related protein 2 (gene/pseudogene))
- PNPLA3 (patatin like domain 3, 1-acylglycerol-3-phosphate O-acyltransferase)
- PNPLA4 (patatin like domain 4, phospholipase and triacylglycerol lipase)
- SLC27A1 (solute carrier family 27 member 1)
